# guanine/thymine mispair binding

Organism: Mus musculus
Source: Gene Ontology annotations
Aspect: molecular function
Evidence codes: IDA direct assay; IEA electronic annotation; IGI genetic interaction; ISO sequence orthology

Binding to a double-stranded DNA region containing a G/T mispair.

Genes annotated directly (3):
- Mlh1 (mutL homolog 1): enables, IGI with UniProtKB:O00497 PMID:16713580; ISO
- Msh2 (mutS homolog 2): contributes to, IDA PMID:16713580; IEA; ISO | enables, ISO PMID:16713580
- Msh6 (mutS homolog 6): contributes to, IDA PMID:16713580; IEA; ISO | enables, IDA PMID:15324697

Identifier: GO:0032137
Synonyms: G/T mispair binding; T/G mispair binding; thymine/guanine mispair binding
Parent terms: is a mismatched DNA binding
